GO term: transcription by RNA polymerase I
Species: Saccharomyces cerevisiae S288C
Database: Gene Ontology annotations
Description: The synthesis of RNA from a DNA template by RNA polymerase I (RNAP I), originating at an RNAP I promoter.
Identifier: GO:0006360
Synonyms: transcription from Pol I promoter; transcription from RNA polymerase I promoter
Parent terms: is a DNA-templated transcription
Child terms with annotated genes: transcription initiation at RNA polymerase I promoter (22); transcription elongation by RNA polymerase I (18); termination of RNA polymerase I transcription (18); nucleolar large rRNA transcription by RNA polymerase I (36)
Aspect: biological process
Evidence codes: IBA biological aspect of ancestor; IDA direct assay; IEA electronic annotation; IGI genetic interaction; IMP mutant phenotype; IPI physical interaction

Genes annotated directly (22):
- RPB10 (DNA-directed RNA polymerase core subunit RPB10): involved in, IGI with RPA43 PMID:10085073; IGI with RDN37-1 PMID:10085073; IMP PMID:10085073; IDA PMID:24153184; 2 more
- GTR1 (Rag GTPase GTR1): involved in, IMP PMID:15937128; IPI with RPC19 PMID:15937128
- RPB5 (DNA-directed RNA polymerase core subunit RPB5): involved in, IMP PMID:17179178; IDA PMID:24153184; IDA PMID:9837969
- RPB8 (DNA-directed RNA polymerase core subunit RPB8): involved in, IPI with RPA190 PMID:11486042; IDA PMID:24153184; IDA PMID:9837969
- RPA49 (DNA-directed RNA polymerase I subunit RPA49): involved in, IDA PMID:24153184; IDA PMID:9837969
- RPA43 (DNA-directed RNA polymerase I subunit RPA43): involved in, IDA PMID:24153184; IDA PMID:9837969
- RRN7 (Rrn7p): involved in, IEA
- RPA14 (DNA-directed RNA polymerase I subunit RPA14): involved in, IDA PMID:24153184; IDA PMID:9837969
- KIN28 (TFIIH complex serine/threonine-protein kinase subunit KIN28): involved in, IMP PMID:12015980
- RRN3 (rDNA-binding RNA polymerase I transcriptional factor): involved in, IEA
- RPA34 (DNA-directed RNA polymerase I subunit RPA34): involved in, IDA PMID:24153184; IEA
- RPA12 (DNA-directed RNA polymerase I core subunit RPA12): involved in, IDA PMID:24153184; IDA PMID:9837969
- RPA190 (DNA-directed RNA polymerase I core subunit RPA190): involved in, IDA PMID:24153184; IDA PMID:9837969
- CTR9 (Ctr9p): involved in, IGI with RPA49 PMID:20299458
- RPA135 (DNA-directed RNA polymerase I core subunit RPA135): involved in, IDA PMID:24153184; IDA PMID:9837969
- PAF1 (Paf1p): involved in, IGI with RPA49 PMID:20299458; IMP PMID:20299458
- RRN10 (Rrn10p): involved in, IEA
- TFB1 (TFIIH/NER complex subunit TFB1): involved in, IMP PMID:12015980
- RPC19 (DNA-directed RNA polymerase core subunit RPC19): involved in, IDA PMID:24153184; IDA PMID:9837969
- RPO26 (DNA-directed RNA polymerase core subunit RPO26): involved in, IDA PMID:24153184; IDA PMID:9837969; IBA
- RPC40 (DNA-directed RNA polymerase core subunit RPC40): involved in, IDA PMID:24153184; IDA PMID:9837969
- RPC10 (DNA-directed RNA polymerase core subunit RPC10): involved in, IMP PMID:10531351; IDA PMID:24153184; IDA PMID:9837969

Further genes annotated to more specific terms (26):
- RRN9 (Rrn9p)
- CKA1 (casein kinase 2 catalytic subunit CKA1)
- CDC73 (Cdc73p)
- ISW1 (chromatin-remodeling ATPase ISW1)
- NSI1 (Nsi1p)
- RRN5 (Rrn5p)
- RRN6 (Rrn6p)
- GRC3 (polynucleotide 5'-hydroxyl-kinase)
- SPT15 (TATA-binding protein)
- TOR1 (phosphatidylinositol kinase-related protein kinase TOR1)
- CKA2 (casein kinase 2 catalytic subunit CKA2)
- DST1 (transcription elongation factor DST1)
- RRP7 (Rrp7p)
- TRI1 (Tri1p)
- HHF1 (histone H4)
- IFH1 (Ifh1p)
- UTP22 (rRNA-processing protein UTP22)
- CKB1 (casein kinase 2 regulatory subunit CKB1)
- MOT1 (DNA-binding ATPase)
- RRN11 (Rrn11p)
- CHD1 (chromatin-remodeling ATPase CHD1)
- CKB2 (casein kinase 2 regulatory subunit CKB2)
- HHF2 (histone H4)
- HHT1 (histone H3)
- HHT2 (histone H3)
- UAF30 (Uaf30p)
